Organism: Mus musculus
Source: Enrichr library MGI Mammalian Phenotype Level 4 2024
Set type: genes associated with a phenotype
Resource: http://www.informatics.jax.org/

Genes (22):
- Adam28 (a disintegrin and metallopeptidase domain 28)
- Apc (APC, WNT signaling pathway regulator)
- Bub1 (BUB1, mitotic checkpoint serine/threonine kinase)
- Bub1b (BUB1B, mitotic checkpoint serine/threonine kinase)
- Cd226 (CD226 antigen)
- Cop1 (COP1, E3 ubiquitin ligase)
- Dmtf1 (cyclin D binding myb like transcription factor 1)
- Ercc2 (excision repair cross-complementing rodent repair deficiency, complementation group 2)
- Ercc6 (excision repair cross-complementing rodent repair deficiency, complementation group 6)
- Ifnar1 (interferon (alpha and beta) receptor 1)
- Ifnar2 (interferon (alpha and beta) receptor 2)
- Lyst (lysosomal trafficking regulator)
- Mad2l1 (MAD2 mitotic arrest deficient-like 1)
- Nfe2 (nuclear factor, erythroid derived 2)
- Polg (polymerase (DNA directed), gamma)
- Prf1 (perforin 1 (pore forming protein))
- Ptgs2 (prostaglandin-endoperoxide synthase 2)
- Rhob (ras homolog family member B)
- Tnfsf10 (tumor necrosis factor (ligand) superfamily, member 10)
- Blm (Bloom syndrome, RecQ like helicase)
- Wif1 (Wnt inhibitory factor 1)
- Xpa (xeroderma pigmentosum, complementation group A)

Gene list: Increased Incidence Of Induced Tumors MP:0002021
